HMDB Metabolites of Enzymes
Organism: Homo sapiens
Source: Harmonizome
Biomolecular interactions between metabolites and proteins, such as processing enzymes, curated from literature

Tenofovir: CYP1A2
Telaprevir: CYP3A4
Aciclovir: SLC22A1, SLC22A6
cis-2-Chloro-4-carboxymethylenebut-2-en-1,4-olide: CMBL
  The 2-chloro derivative of cis-4-carboxymethylenebut-2-en-1,4-olide. (Chemical Entities of Biological Interest Ontology, CHEBI_16211)
Baclofen: GABBR1, GABBR2
  A monocarboxylic acid that is butanoic acid substituted by an amino group at position 4 and a 4-chlorophenyl group at position 3. It acts as a central nervous system depressant, GABA agonist and muscle relaxant. (Chemical Entities of Biological Interest Ontology, CHEBI_2972)
Carbimazole: CYP19A1, TPO
Ciclesonide: CES1, CYP2D6, CYP3A4
Acamprosate: GRIN3A, GRM1, GRM5
CL(20:4(8Z,11Z,14Z,17Z)/20:4(8Z,11Z,14Z,17Z)/18:1(9Z)/18:1(9Z)): APOH, CRLS1, LCLAT1
CDP-DG(18:1(9Z)/18:0): CDIPT, CDS1, CDS2, PGS1
Monobenzone: TYR
Desogestrel: ESR1, PGR
CDP-DG(18:1(11Z)/18:1(9Z)): CDIPT, CDS1, CDS2, PGS1
LysoPE(0:0/15:0): ENPP2
Methylphenidate: CYP2D6, SLC6A2, SLC6A3, SLC6A4
  A racemate comprising equimolar amounts of the two threo isomers of methyl phenyl(piperidin-2-yl)acetate. A central stimulant and indirect-acting sympathomimetic, is used (generally as the hydrochloride salt) in the treatment of hyperactivity disorders in children and for the treatment of narcolepsy. (Chemical Entities of Biological Interest Ontology, CHEBI_6887)
LysoPE(0:0/18:1(9Z)): ENPP2
6-Methylthioguanosine monophosphate: TPMT
  An organic molecule that has formula C11H16N5O7PS. (Chemical Entities of Biological Interest Ontology, CHEBI_80614)
Forasartan: AGTR1
4-Phosphopantothenoylcysteine: PANK1, PANK2, PANK3, PANK4, PPCDC, PPCS
Gallamine Triethiodide: ACHE, CHRM2, CHRNA2
Dydrogesterone: PGR
LysoPE(0:0/24:0): ENPP2
Cefotiam: SLC22A6
Bepotastine: HRH1
Oxybuprocaine: BCHE, SCN10A
  A benzoate ester in which 4-amino-3-butoxybenzoic acid and 2-(diethylamino)ethanol have combined to form the ester bond; an ester-based local anaesthetic (ester caine) used especially in ophthalmology and otolaryngology. (Chemical Entities of Biological Interest Ontology, CHEBI_309594)
2-Aminomuconic acid semialdehyde: ACMSD
Flumazenil: ABCB1, GABRA1, GABRA2, GABRA3, GABRA5
  A 1,4-benzodiazepine that has formula C15H14FN3O3. (Chemical Entities of Biological Interest Ontology, CHEBI_5103)
2-Chloro-5-methyl-cis-dienelactone: CMBL
  A butenolide that has formula C7H5ClO4. (Chemical Entities of Biological Interest Ontology, CHEBI_81655)
16a-Hydroxydehydroisoandrosterone: HSD3B1, HSD3B2
CMP-N-trimethyl-2-aminoethylphosphonate: CEPT1, CHPT1, PCYT1A, PCYT1B
